Organism: Homo sapiens
Source: ChEA3 tissue library, upper GI
Content: genes co-expressed with the factor in samples of this tissue

Co-expressed genes (300):
PCDHA11, LL0XNC01-116E7.1, RPS16P8, PTPN20, AP000350.6, XXBAC-B444P24.10, SOX4, FNDC9, KLHDC2, SNPH, HRH3, TMEM179, NR4A3, TAF13, OR5T3, RELL2, NEUROD4, HCN2, OR2AL1P, ABHD14A-ACY1, FDX1P1, AC092638.2, USP7, ECEL1P2, RP11-560B16.5,
PCDHA7, OR10A5, CTB-47B11.1, RPL30P5, CYCSP52, VPS26BP1, ADM5, CRHBP, SETD9, AC104634.3, MTCYBP28, RP11-3B12.4, TAF7L, HMGB1P9, SP5, SFRP2, WSB2, ERC2, DDX25, BCL2L2, NAT2, TEX21P, MTAPP1, CORIN, RP11-1264N5.1,
CLCN4, RPS3AP12, RPL39P28, FUNDC1, UCK2, KIAA1755, BRD9, DNALI1, TRIM68, RP1-317E23.6, C2orf66, ADAMDEC1, RP11-603J24.9, SNAP91, RP11-311D14.1, RP11-561C5.4, ZNF878, AL590235.1, RP4-791K14.2, HLA-G, GS1-124K5.10, ZNF165, KLF6, HMGN1P36, ABCF2P1,
CH17-39B16.2, CLCP2, AC009506.2, CENPCP1, DOCK11P1, AC003682.17, FUNDC2P2, RP11-1166P10.8, BORCS8-MEF2B, HOXB1, RP11-134F2.8, PTGES3P1, C22orf23, MTND5P2, SPRY3, XXBAC-BPG111L9.8, SCAMP5, CASQ1, DUX4L26, DENND10P1, UBE2D3P2, PPARGC1B, TRAM1L1, PUM2, RP11-177C12.1,
CTBP2P8, ACAD8, GDF7, INVS, CYP17A1, GOLGA6A, OFCC1, OR51E2, RPSAP55, SMURF2, WASHC3, KCNC1, ZNF443, DNAJC12, CCBE1, MARS2, SCRT1, CDH16, CYP2D6, GUCY2D, NMRK1, HRNR, CORO1B, ALK, RP11-64K7.1,
RP11-29O13.1, LRRC73, KLC1, CDIP1, U91328.2, RP11-61L23.2, FAM53B, CMKLR2, RAB11FIP4, RPL9P3, IGFL2, MYBPC3, GRAMD4, ARHGAP42, NACAP8, EVX2, PIGHP1, USP47, COPRS, MYB, P2RY2, RP11-401E5.2, ANKRD65, PPFIA3, PRAP1,
SEC14L1, RP11-567O18.1, PLEKHM3, RPL7P21, RNF183, RBM46, RPL21P4, STMN2, RP4-576H24.2, EEF1A1P33, LRRFIP2, CYB561D1, WNT2, FGD3, CDK5R2, F12, SOX1, PTPN9, TMED8, AC003002.4, TTLL11, PRMT3, APBA1, RP11-347J14.4, RP11-44D5.1,
CYP4F11, MSNP1, TUBA5P, SLFNL1, RASAL1, SLC13A2, ZNF510, RFESD, FUT1, CPB2, XYLB, RNF31, ALG5, PARD6A, GLTPD2, CPEB3, AK8, FOXN4, SAP30L, MYPOP, ZSWIM6, PDGFD, SHC3, CLIC3, FBXW11,
TRPM2, TUBB1, ANKRD36BP1, NUP93, NPHP4, TYW1B, DSTNP1, CTC-281F24.5, H2BC17, KCTD8, FILIP1, FRG2C, KCNQ5, NTRK3, CCDC186, ZNF701, ANAPC1P1, NPAS4, MAP3K9, SACK1F, DCTN5, EGFL6, CYP2J2, RPL5P28, SLC2A11,
ZNF599, LINGO2, INA, CCDC28A, CTD-2666L21.1, RNF217, NNAT, EEF1A1P6, LRRC37A9P, STMN1, OLFM3, BRME1, RP1-179N16.3, PRKAR1A, RP11-169K16.8, JAKMIP2, TMT1B, ANKRD18A, G6PC1, PAIP2B, DTNA, RP11-124L9.2, PRRT3, PRCD, MAPK8,
LCE3E, UNKL, GUCY2F, NUS1, TDRD12, NIPSNAP3B, TMOD1, RPL12P28, IKBKE, ZC3H12C, IGLV7-43, RUNX1, KHDC1, MBLAC1, BEND4, DNAJB12, VAMP4, CEMIP, GPIHBP1, PCDHAC2, ZNF563, RP11-686D22.3, MBNL2, GOLGA6L17P, SLC22A23,
IPO9, N4BP3, UNC93B6, MSH6, GLULP5, SHLD2P3, ZNF684, ZIC1, HTT, SEMA3F, ANKRD26P1, RP11-366M4.2, RP11-196G11.1, PLCB1, AFAP1, RP11-562I5.1, ACACA, SERINC4, GOLPH3L, CRMP1, GATB, ADAM11, TET2, KCNE5, HS6ST1P1

Transcription factor: ZNF792 (zinc finger protein 792)
